Organism: Homo sapiens
Source: Harmonizome dataset PFOCR Pathway Figure Associations 2023
Set type: pathway

Genes (8):
- TSC2 (TSC complex subunit 2)
- MTOR (mechanistic target of rapamycin kinase)
- MDM2 (MDM2 proto-oncogene)
- PTEN (phosphatase and tensin homolog)
- MLST8 (MTOR associated protein MLST8)
- BAX (BCL2 associated X, apoptosis regulator)
- BAD (BCL2 associated agonist of cell death)
- RICTOR (RPTOR independent companion of MTOR complex 2)

Set: PMC3166778__F1
PI3K signalling pathway: The phosphatidylinositol 3-kinase (PI3K) signalling pathway begins with PI3K activation by receptor tyrosine kinases after growth factors or insulin stimulation (Pathway Figure Optical Character Recognition, )
Study: PMC3166778
Link: https://pfocr.wikipathways.org/figures/PMC3166778__F1.html
